Organism: Homo sapiens
Source: GenCC gene-disease validity submissions

Genes (1):
- FOXRED1 (FAD dependent oxidoreductase domain containing 1): definitive (autosomal recessive, G2P) PMID:9463323 PMID:9837812; strong (autosomal recessive, PanelApp Australia) PMID:33613441

Disease: mitochondrial complex I deficiency, nuclear type 19
Identifier: MONDO:0032624
